Organism: Xenopus laevis
Source: Gene Ontology annotations
Aspect: biological process
Evidence codes: IEA electronic annotation; ISS sequence or structural similarity

Genes annotated directly (3):
- sarm1.L (sterile alpha and TIR motif containing 1 L homeolog): acts upstream of or within, IEA
- sarm1.S (sterile alpha and TIR motif containing 1 S homeolog): acts upstream of or within, IEA
- flrt3.S (fibronectin leucine rich transmembrane protein 3 S homeolog): acts upstream of or within, ISS

GO term: response to axon injury
Any process that results in a change in state or activity of a cell or an organism (in terms of movement, secretion, enzyme production, gene expression, etc.) as a result of an axon injury stimulus.
Identifier: GO:0048678
Parent terms: is a response to wounding
